SELENON (Homo sapiens): relations recorded in curated interaction databases

SELENON interacts with ABL1 (IntAct) [PMID 17474147]; ACTL6B (BioGRID) [PMID 33961781]; ADGRE4P (BioGRID) [PMID 33961781]; ARL2BP (BioGRID) [PMID 33961781]; B3GAT2 (BioGRID) [PMID 33961781]; B3GNT3 (BioGRID) [PMID 26186194, 33961781]; C1orf54 (BioGRID) [PMID 33961781]; CABP2 (BioGRID) [PMID 33961781]; CFC1 (BioGRID) [PMID 33961781]; CHST5 (BioGRID) [PMID 33961781]; CHST8 (IntAct/BioGRID) [PMID 26186194, 28514442, 33961781]; CLEC14A (BioGRID) [PMID 23979707]; CNPY3 (BioGRID) [PMID 26186194, 33961781]; DEFB136 (BioGRID) [PMID 33961781]; DHH (BioGRID) [PMID 33961781]; ECEL1 (BioGRID) [PMID 33961781]; EDN3 (BioGRID) [PMID 33961781]; ELAVL1 (BioGRID) [PMID 19322201]; EMID1 (BioGRID) [PMID 33961781]; EMILIN3 (BioGRID) [PMID 33961781]; FBXO2 (BioGRID) [PMID 33961781]; FEZ1 (IntAct/BioGRID) [PMID 28514442, 33961781]; FYN (IntAct) [PMID 17474147]; GALNT10 (BioGRID) [PMID 33961781]; GPIHBP1 (BioGRID) [PMID 33961781].
SELENON interacts with GPRC5D (BioGRID) [PMID 33961781]; GRB2 (IntAct) [PMID 17474147]; GXYLT1 (BioGRID) [PMID 33961781]; HLA-DRB3 (IntAct/BioGRID) [PMID 26186194, 28514442, 33961781]; HNRNPL (BioGRID) [PMID 28611215]; HS3ST2 (BioGRID) [PMID 33961781]; IL5RA (BioGRID) [PMID 33961781]; KLK15 (BioGRID) [PMID 33961781]; LACRT (IntAct/BioGRID) [PMID 28514442, 33961781]; LYZL1 (BioGRID) [PMID 33961781]; LYZL2 (IntAct/BioGRID) [PMID 28514442, 33961781]; MFAP4 (BioGRID) [PMID 33961781]; MFAP5 (BioGRID) [PMID 33961781]; NCEH1 (BioGRID) [PMID 33961781]; NCK1 (IntAct) [PMID 17474147]; NCR3 (BioGRID) [PMID 33961781]; NMB (BioGRID) [PMID 33961781]; NPTXR (BioGRID) [PMID 33961781]; NXPH3 (BioGRID) [PMID 33961781]; OS9 (IntAct/BioGRID) [PMID 28514442, 33961781]; PBXIP1 (BioGRID) [PMID 33961781]; PEX19 (IntAct/BioGRID) [PMID 26186194, 28514442, 33961781]; PLD3 (BioGRID) [PMID 35007762]; PLD4 (BioGRID) [PMID 35007762]; PRG2 (IntAct/BioGRID) [PMID 26186194, 28514442, 33961781].
SELENON interacts with PROZ (IntAct/BioGRID) [PMID 28514442, 33961781]; PSCA (BioGRID) [PMID 33961781]; SAAL1 (BioGRID) [PMID 33961781]; SCGB2A1 (BioGRID) [PMID 33961781]; SCGB2A2 (IntAct/BioGRID) [PMID 28514442]; SDF2L1 (BioGRID) [PMID 33961781]; SIAE (BioGRID) [PMID 26186194]; SIRPD (BioGRID) [PMID 33961781]; SLC39A4 (BioGRID) [PMID 26186194, 33961781]; SRC (IntAct) [PMID 17474147]; ST8SIA5 (IntAct/BioGRID) [PMID 26186194, 28514442, 33961781]; TAFAZZIN (BioGRID) [PMID 26186194, 33961781]; TCF25 (BioGRID) [PMID 33961781]; TDRKH (BioGRID) [PMID 33961781]; TGOLN2 (BioGRID) [PMID 35696571]; TMEM106A (BioGRID) [PMID 33961781]; TMEM169 (BioGRID) [PMID 33961781]; TREX2 (BioGRID) [PMID 33961781]; TRIM67 (BioGRID) [PMID 36215168]; WDR5B (IntAct/BioGRID) [PMID 28514442, 33961781].